Respiratory system_CT1_regulatory T cell
Homo sapiens, Harmonizome dataset HuBMAP ASCT+B Annotations

Link: http://purl.obolibrary.org/obo/CL_0000815
Set type: cell type
Association: gene-cell type associations from curated genetic association studies
Measurement: association by various assays and literature curation

Genes (10):
FOXP3 CORO1A CD53 IL7R CTLA4 RTKN2 FANK1 PTPRC TNFRSF4 CD3E
